Disease: autosomal dominant beta thalassemia
Species: Danio rerio
Database: Alliance of Genome Resources disease annotations
Description: A beta thalassemia that has material basis in one dominantly inherited mutated HBB gene and signs and symptoms of beta-thalassemia major or beta-thalassemia intermedia.
Identifier: DOID:0080770
Synonyms: beta thalassemia, dominant inclusion body type; congenital dyserythropoietic anemia, Irish or Weatherall type; inclusion body beta-thalassemia
Parent terms: is a autosomal dominant disease; is a beta thalassemia
Evidence codes: IEA electronic annotation

Associated genes (1):
- hbba2 (hemoglobin, beta adult 2): implicated via orthology, IEA based on HBB (Hsa)
